Organism: Homo sapiens
Source: miEAA, miRTarBase mature

microRNAs (4):
hsa-let-7b-5p hsa-miR-320a-3p hsa-miR-877-3p hsa-miR-98-5p

microRNA set: FLAD1
